Organism: Homo sapiens
Source: miEAA, NPInter mature

microRNAs (5):
hsa-miR-141-3p, hsa-miR-181b-3p, hsa-miR-4262, hsa-miR-200a-5p, hsa-miR-543

microRNA set: NONHSAG033209
